Organism: Homo sapiens
Source: Enrichr library Rummagene signatures
Set type: gene sets mined from supplementary tables of open-access papers
Resource: https://rummagene.com/

Labelled up (266):
CAPZA2, PDIA3, ANXA1, CYB5R3, SRR, SNX30, ATP8A1, PSMC3, HADH, SYNGR1, CDC37, TOMM22, DNAJA1, PDE1B, RPS6, TMPO, ATP9A, TMOD2, ROGDI, DTNA, C3, BTF3, HTRA1, BLVRA, OPTN,
MSN, HDHD2, ESD, ALAD, DNPEP, ATG7, AHNAK, RANGAP1, PRDX6, BCAM, TNPO3, GGT7, DIABLO, ENO1, PTGR1, PTGDS, COL18A1, DNAJA2, GPX1, CHGA, ALDH1L1, ERLIN2, MTFR1L, EIF4A2, MTSS2,
FLNA, NAXE, ARHGAP26, LCP1, LAMC1, TPT1P8, NID2, DDX3X, NAMPT, FNTA, HSBP1, ARL15, FASN, UTRN, IMPDH2, AASDHPPT, MAOA, ATIC, MVB12B, TXNRD1, ANXA5, EZR, CAPZA1, PGRMC1, CAT,
RPS7, RDX, GSTP1, GNPDA2, UFM1, SSR4, EIF3B, SELENBP1, FXYD6P3, METTL26, EIF2AK2, CTNNA2, HSPB1, COPB2, LAMTOR2, TPT1, MAPK1, NT5E, APOE, APPL2, FTO, PSMC6, SYT11, SLC12A5, AKR7L,
C2CD2, PAFAH1B3, CAVIN1, PLPBP, ADH5, VAT1L, AKR7A3, CHMP5, SAE1, ACSS1, SLC7A5, PSMD5, UBE2L3, DNAJC13, TTR, MTAP, ACOT9, ZMPSTE24, HNRNPM, PON2, PSMD1, TPD52L2, CAPN5, COL6A3, FARP1,
HBB, ILF2, SYN2, AHSA1, FLII, ITGB1, FERMT2, CPNE5, HACL2, UBE2L5, EFTUD2, HBD, DBI, COL6A2, APEH, PRAF2, PARK7, IBA57, SND1, PFDN6, TLN2, TARS1, HNRNPK, TIAM2, ENOPH1,
RCN2, STX12, STX7, ABAT, PCBD1, PDK2, PSMA2, ALCAM, PTPRA, DYNLT1, GLRX, GSTZ1, RAD23A, GMFB, NDUFS4, SORBS1, NCAM2, RPS17, ASAH1, RANBP6, KCTD16, SYNCRIP, APEX1, MTHFD1, CAMSAP3,
DGKE, TMOD1, DNAJA3, PDIA6, LTA4H, COL6A1, HECTD4, GSTM3, SNRPE, ACO1, RANBP1, SEC23A, SAR1A, ATP5MGL, MOGS, HSPG2, CALU, VCL, EIF6, SUCLG2, EEF1B2, SH3GLB1, EIF4H, RPL24, RSU1,
PLCD1, MAOB, SH3GLB2, KCNAB2, LZIC, EXOC6B, ASTN1, AK1, EIF4A1, PYGM, SPTA1, KPNA3, GRHPR, ETFA, GABRA1, NT5C, SULT4A1, SLC4A1, HADHA, ITGAV, PEBP1, FXYD6, PGLS, ESYT2, GC,
CTNNA1, SAR1B, SCG3, HACD3, TSFM, THTPA, PYGB, ESYT1, ACOX1, ITGB8, TBCD, PLCD3, ATP5MG, CYB5B, PSMD14, GRIPAP1, RAB27B, EIF2S2, AIFM1, CRKL, KCTD12, SNX5, RUVBL2, CRYZ, PSMB3,
SERPINB6, AKR7A2, NUP62, EXOC2, XRCC5, ADD3, ANXA4, A2M, PFN1, SKIC8, CAMKV, CLU, ASPH, SMS, HTRA2, PDXK

Gene list: PMC5831854-40478 2018 524 MOESM2 ESM.xlsx-up-regulated proteins-Gene Symbol
Study: PMC5831854
